GO term: meiotic sister chromatid separation
Species: Saccharomyces cerevisiae S288C
Database: Gene Ontology annotations
Description: The process in which sister chromatids are physically detached from each other during meiosis.
Identifier: GO:0051757
Synonyms: meiotic sister chromatid resolution
Parent terms: is a meiotic chromosome separation
Aspect: biological process
Evidence codes: IMP mutant phenotype

Genes annotated directly (1):
- SGO1 (Sgo1p): involved in, IMP PMID:15062096
